Disease: Werner syndrome
Species: Drosophila melanogaster
Database: Alliance of Genome Resources disease annotations
Description: A progeroid syndrome characterized by premature aging and age-related phenotypes such as atherosclerosis, arteriosclerosis, cataracts, osteoporosis, soft tissue calcification, premature thinning, graying, and loss of hair, as well as a high incidence of some types of cancers and that has material basis in mutations in the WRN gene, on chromosome 8.
Identifier: DOID:5688
Synonyms: adult premature ageing syndrome; adult premature aging syndrome; adult progeria; Werner's syndrome; Werners syndrome; WRN
Parent terms: is a autosomal recessive disease; is a progeroid syndrome; is a Premature Aging; is a DNA Repair-Deficiency Disorders
Evidence codes: IEA electronic annotation

Associated genes (7):
- Lam (Lamin): implicated via orthology, IEA based on LMNA (Hsa)
- LamC (Lamin C): implicated via orthology, IEA based on LMNA (Hsa)
- CG34367 (uncharacterized protein): implicated via orthology, IEA based on shox (Dre)
- WRNexo (WRN exonuclease): implicated, CEA (PBac{RB}WRNexo<e04496>) PMID:18346216; CEA (P{TRiP.HMS01758}unspecified) PMID:31754102; CEA (WRNexo<Δ>) PMID:34944512; 2 more
- Dna2 (DNA replication helicase/nuclease 2): implicated via orthology, IEA based on DNA2 (Sce)
- Exd2 (Exonuclease 3'-5' domain-containing 2): implicated, CEA (PBac{PB}Exd2<c05871>) PMID:18056975
- Blm (Bloom syndrome helicase): implicated via orthology, IEA based on SGS1 (Sce)
